Gene set: hsa-miR-4653-3p
Species: Homo sapiens
Database: Harmonizome dataset TargetScan Predicted Conserved microRNA Targets
Link: http://www.targetscan.org/cgi-bin/targetscan/vert_70/targetscan.cgi?mirg=hsa-miR-4653-3p
Set type: microRNA
Association: target gene-microRNA associations predicted using conserved miRNA seed sequences
Measurement: association by computational motif search

Genes (124):
- PPP2CA (protein phosphatase 2 catalytic subunit alpha)
- SPRR1A (small proline rich protein 1A)
- NIPBL (NIPBL cohesin loading factor)
- MAL2 (mal, T cell differentiation protein 2)
- AHCTF1 (AT-hook containing transcription factor 1)
- AP1S3 (adaptor related protein complex 1 subunit sigma 3)
- PGS1 (phosphatidylglycerophosphate synthase 1)
- ZNF250 (zinc finger protein 250)
- EMB (embigin)
- IPO5 (importin 5)
- CLSTN1 (calsyntenin 1)
- GNA12 (G protein subunit alpha 12)
- ACTR1A (actin related protein 1A)
- PURA (purine rich element binding protein A)
- TAF4 (TATA-box binding protein associated factor 4)
- CREBL2 (cAMP responsive element binding protein like 2)
- ESRRG (estrogen related receptor gamma)
- COP1 (COP1 E3 ubiquitin ligase)
- IGF2BP2 (insulin like growth factor 2 mRNA binding protein 2)
- STIM2 (stromal interaction molecule 2)
- SUMO1 (small ubiquitin like modifier 1)
- ABHD15 (abhydrolase domain containing 15)
- STOML3 (stomatin like 3)
- CYBRD1 (cytochrome b reductase 1)
- PIP4K2C (phosphatidylinositol-5-phosphate 4-kinase type 2 gamma)
- TRIM27 (tripartite motif containing 27)
- LIN28A (lin-28 RNA binding posttranscriptional regulator A)
- ESRRA (estrogen related receptor alpha)
- RCSD1 (RCSD domain containing 1)
- POMGNT1 (protein O-linked mannose N-acetylglucosaminyltransferase 1 (beta 1,2-))
- ZNF22-AS1 (ZNF22 antisense RNA 1)
- ERG28 (ergosterol biosynthesis 28 homolog)
- BPTF (bromodomain PHD finger transcription factor)
- EGLN3 (egl-9 family hypoxia inducible factor 3)
- PHYHIPL (phytanoyl-CoA 2-hydroxylase interacting protein like)
- LIPG (lipase G, endothelial type)
- RNF24 (ring finger protein 24)
- FOXRED1 (FAD dependent oxidoreductase domain containing 1)
- TP53RK (TP53 regulating kinase)
- TPBG (trophoblast glycoprotein)
- NRXN3 (neurexin 3)
- STX6 (syntaxin 6)
- STMN2 (stathmin 2)
- RBM18 (RNA binding motif protein 18)
- ESRP1 (epithelial splicing regulatory protein 1)
- GIT2 (GIT ArfGAP 2)
- TM9SF4 (transmembrane 9 superfamily member 4)
- SCN3B (sodium voltage-gated channel beta subunit 3)
- SLC39A7 (solute carrier family 39 member 7)
- FAM171A1 (family with sequence similarity 171 member A1)
- ASB7 (ankyrin repeat and SOCS box containing 7)
- MCC (MCC regulator of Wnt signaling pathway)
- ABHD4 (abhydrolase domain containing 4, N-acyl phospholipase B)
- IER2 (immediate early response 2)
- RBFOX2 (RNA binding fox-1 homolog 2)
- PTEN (phosphatase and tensin homolog)
- APOO (apolipoprotein O)
- KMT2A (lysine methyltransferase 2A)
- EIF1 (eukaryotic translation initiation factor 1)
- CYTH1 (cytohesin 1)
- MAPK9 (mitogen-activated protein kinase 9)
- ZBTB39 (zinc finger and BTB domain containing 39)
- PAF1 (PAF1 component of Paf1/RNA polymerase II complex)
- RNF44 (ring finger protein 44)
- WIPF2 (WAS/WASL interacting protein family member 2)
- FIBIN (fin bud initiation factor homolog)
- ILF3 (interleukin enhancer binding factor 3)
- CYTH3 (cytohesin 3)
- ACSL3 (acyl-CoA synthetase long chain family member 3)
- SYNC (syncoilin, intermediate filament protein)
- CALCR (calcitonin receptor)
- MYRF (myelin regulatory factor)
- HNRNPU (heterogeneous nuclear ribonucleoprotein U)
- MICOS10 (mitochondrial contact site and cristae organizing system subunit 10)
- IGSF1 (immunoglobulin superfamily member 1)
- ZFHX4 (zinc finger homeobox 4)
- CDC25A (cell division cycle 25A)
- DDX3X (DEAD-box helicase 3 X-linked)
- MSL1 (MSL complex subunit 1)
- APOLD1 (apolipoprotein L domain containing 1)
- USP2 (ubiquitin specific peptidase 2)
- ZNF436 (zinc finger protein 436)
- VGLL2 (vestigial like family member 2)
- ZBTB18 (zinc finger and BTB domain containing 18)
- LINC02915 (long independently transcribed non-coding RNA 2915)
- PHLPP1 (PH domain and leucine rich repeat protein phosphatase 1)
- KIF5A (kinesin family member 5A)
- AFF2 (ALF transcription elongation factor 2)
- DIP2B (DIP2 acetate--CoA ligase B (putative))
- ADIPOQ (adiponectin, C1Q and collagen domain containing)
- DDHD1 (DDHD domain containing 1)
- SMG1 (SMG1 nonsense mediated mRNA decay associated PI3K related kinase)
- TMBIM6 (transmembrane BAX inhibitor motif containing 6)
- BAZ2A (bromodomain adjacent to zinc finger domain 2A)
- DNAJC18 (DnaJ heat shock protein family (Hsp40) member C18)
- PTPRB (protein tyrosine phosphatase receptor type B)
- SHC3 (SHC adaptor protein 3)
- UBALD1 (UBA like domain containing 1)
- SYNGAP1 (synaptic Ras GTPase activating protein 1)
- BMPR1B (bone morphogenetic protein receptor type 1B)
- MEF2C (myocyte enhancer factor 2C)
- HIPK2 (homeodomain interacting protein kinase 2)
- SLC35E1 (solute carrier family 35 member E1)
- GARRE1 (granule associated Rac and RHOG effector 1)
- ELAVL1 (ELAV like RNA binding protein 1)
- LMOD3 (leiomodin 3)
- BRWD1 (bromodomain and WD repeat domain containing 1)
- JDP2 (Jun dimerization protein 2)
- RC3H1 (ring finger and CCCH-type domains 1)
- EIF4EBP2 (eukaryotic translation initiation factor 4E binding protein 2)
- SSR1 (signal sequence receptor subunit 1)
- KLLN (killin, p53 regulated DNA replication inhibitor)
- BCLAF1 (BCL2 associated transcription factor 1)
- FOXN3 (forkhead box N3)
- KCNH1 (potassium voltage-gated channel subfamily H member 1)
- AHCYL2 (adenosylhomocysteinase like 2)
- TANC2 (tetratricopeptide repeat, ankyrin repeat and coiled-coil containing 2)
- POU3F1 (POU class 3 homeobox 1)
- NRAS (NRAS proto-oncogene, GTPase)
- CDKN2B (cyclin dependent kinase inhibitor 2B)
- BTBD7 (BTB domain containing 7)
- AAK1 (AP2 associated kinase 1)
- PRTG (protogenin)
- TNRC6B (trinucleotide repeat containing adaptor 6B)
